Ectromelia virus ERPV NPH-PPH RNA levels regulator containing mutt motif
Homo sapiens, Enrichr library Virus-Host PPI P-HIPSTer 2020

Set type: human proteins that interact, or are predicted to interact, with a virus or viral protein
Resource: http://phipster.org/

Genes (41):
ATM ATXN3 B2M BAG3 BRCA1 CDK2 CSNK2A1 CTNNB1 EGFR ELAVL1 EPS15 EZR GRB2 HGS MAP3K1 MYH9 NUDT1 PSMD4 RAD23B RB1 RBL1 RBL2 SFN SQSTM1 SRC
STAT1 STAT3 SUMO1 SUMO2 TARS1 TERF1 TERF2 UBC UBD UIMC1 YWHAB YWHAE YWHAG YWHAH YWHAQ YWHAZ
